regulation of chemokine production
Bos taurus, Gene Ontology annotations

Any process that modulates the frequency, rate, or extent of chemokine production.

Identifier: GO:0032642
Parent terms: is a regulation of cytokine production
Regulates: regulates chemokine production
Child terms with annotated genes: negative regulation of chemokine production (11); positive regulation of chemokine production (31); regulation of monocyte chemotactic protein-1 production (11); regulation of macrophage inflammatory protein 1 alpha production (1); regulation of chemokine (C-C motif) ligand 4 production (1); regulation of chemokine (C-C motif) ligand 5 production (3); regulation of chemokine (C-X-C motif) ligand 1 production (1); regulation of chemokine (C-X-C motif) ligand 2 production (5)
Aspect: biological process
Evidence codes: IEA electronic annotation

Genes annotated directly (1):
- SNAI2 (snail family transcriptional repressor 2): involved in, IEA

Further genes annotated to more specific terms (41):
SIGIRR, TLR7, IL1B, EIF2AK2, SELENOK, TGFB1, TIRAP, EGR1, CLEC7A, IL33R, ADIPOQ, TLR9, SOCS5, AIRE, IL6R, ADAM17, CD74, AGER, SYK, F2RL1, TICAM2, APOD, ARG2, PYCARD, C5,
CARD9, ELANE, TLR3, IL17A, TWIST1, MUL1, KLF4, IL6, IFNG, NR1H4, WNT5A, CSF1R, C1QTNF3, ALOX15B, CHIA, S100B
